Disease: Lopes-Maciel-Rodan syndrome
Species: Homo sapiens
Database: GenCC gene-disease validity submissions
Identifier: MONDO:0054573

Genes (1):
- HTT (huntingtin): limited (autosomal recessive, Ambry Genetics); strong (autosomal recessive, Labcorp Genetics (formerly Invitae)) PMID:248284 PMID:7550343
